Organism: Homo sapiens
Source: Harmonizome dataset Biocarta Pathways
Set type: pathway
Association: protein-pathway associations from curated pathways
Measurement: association by literature curation

Genes (23):
APAF1 ARHGDIB BIRC2 BIRC3 CASP1 CASP10 CASP2 CASP3 CASP4 CASP6 CASP7 CASP8 CASP9 DFFA DFFB GZMB LMNA LMNB1 LMNB2 PARP1 PRF1 SREBF1 XIAP

Set: caspase cascade in apoptosis
Link: http://cgap.nci.nih.gov/Pathways/BioCarta/h_caspasePathway
